Organism: Xenopus laevis
Source: Alliance of Genome Resources disease annotations
Evidence codes: IEA electronic annotation

Associated genes (1):
- irak4.L (interleukin 1 receptor associated kinase 4 L homeolog): implicated via orthology, IEA based on IRAK4 (Hsa)

Disease: maxillary sinusitis
A sinusitis which involves infection of maxillary sinuses that causes pain or pressure over the cheeks just below the eyes, tooth ache, and headache.
Identifier: DOID:2051
Parent terms: is a sinusitis
